GO term: protein localization to endosome
Species: Saccharomyces cerevisiae S288C
Database: Gene Ontology annotations
Description: A process in which a protein is transported to, or maintained in, a location within an endosome.
Identifier: GO:0036010
Synonyms: protein localisation in endosome; protein localization in endosome
Parent terms: is a protein localization to organelle
Aspect: biological process
Evidence codes: IGI genetic interaction; IMP mutant phenotype

Genes annotated directly (7):
- BRO1 (Bro1p): involved in, IMP (has input DOA4) PMID:15326198
- MUK1 (guanine nucleotide exchange factor MUK1): involved in, IGI with VPS9 PMID:23264632
- SNX4 (Snx4p): involved in, IGI with VPS35 (has input ATG27; has target start location vacuolar membrane) PMID:29511122
- VPS21 (Rab family GTPase VPS21): involved in, IGI with YPT52 PMID:23264632
- VPS9 (guanine nucleotide exchange factor VPS9): involved in, IGI with MUK1 PMID:23264632
- YPT35 (Ypt35p): involved in, IMP (has input VPS13) PMID:30018089
- YPT52 (Rab family GTPase YPT52): involved in, IGI with VPS21 PMID:23264632
